Organism: Homo sapiens
Source: Enrichr library Rummagene transcription factors
Set type: gene sets mined from supplementary tables of open-access papers
Resource: https://rummagene.com/

Genes (32):
ALX4, APOE, ARHGAP28, CALCA, CBLN2, CCDC3, CCN5, CD33, CELF2, CGNL1, COL1A2, COL3A1, COL4A1, CTNNA2, EPHA3, FAT3, GPM6B, KIT, LRRC17, MAF, MGAT4A, MTUS1, NUP210, PRL, QPRT,
RCAN2, SIGLEC6, SOX4, SULF1, SULF2, TNFRSF9, UBE2QL1

Set: PMC3680531-cc-12-1510-s01.pdf-43-FOXO1 FOXO1
Study: PMC3680531
